Compounds and their targets, Probes & Drugs
Organism: Homo sapiens
Each line gives the genes, then the name.

BCL2L1 (antagonist; biochemical pActivity 9.0; cellular pActivity 9.0); BCL2 (antagonist; biochemical pActivity 9.52) -> AZD4320
BCL2L1 (antagonist; biochemical pActivity 9.87); BCL2 (antagonist; biochemical pActivity 9.35) -> APG-1252-M1
BCL2L1 (biochemical pActivity 4.79); BCL2L11 (biochemical pActivity 4.79); MCL1 (biochemical pActivity 5.05) -> marinopyrrole A
BCL2L1 (biochemical pActivity 4.91); PUP1 (inhibitor; covalent) -> KENDOMYCIN
BCL2L1 (biochemical pActivity 5.07); BCL2 (biochemical pActivity 5.33); ATP2A1 (biochemical pActivity 4.62) -> PD181944
BCL2L1 (biochemical pActivity 5.24); BCL2 (biochemical pActivity 5.52) -> PD147232
BCL2L1 (biochemical pActivity 5.24); BCL2 (biochemical pActivity 5.7) -> PD146278
BCL2L1 (biochemical pActivity 6.01); BCL2 (biochemical pActivity 8.55) -> PD134510
BCL2L1 (biochemical pActivity 6.1); MCL1 (biochemical pActivity 5.96); BCL2 (biochemical pActivity 6.16) -> PD147675
BCL2L1 (biochemical pActivity 6.12; cellular pActivity 6.6); BCL2 (biochemical pActivity 8.6; cellular pActivity 6.46) -> PD147293
BCL2L1 (biochemical pActivity 6.16; cellular pActivity 6.46); BCL2 (biochemical pActivity 9.15; cellular pActivity 6.35) -> PD147169
BCL2L1 (biochemical pActivity 6.21); BCL2 (biochemical pActivity 8.66) -> PD134512
BCL2L1 (biochemical pActivity 6.28); BCL2 (biochemical pActivity 8.34) -> S-55746
BCL2L1 (biochemical pActivity 6.28; cellular pActivity 5.96); BCL2 (biochemical pActivity 7.89; cellular pActivity 5.8) -> PD145212
BCL2L1 (biochemical pActivity 6.28; cellular pActivity 6.42); BCL2 (biochemical pActivity 8.47; cellular pActivity 6.22) -> PD146652
BCL2L1 (biochemical pActivity 6.29; cellular pActivity 6.21); BCL2 (biochemical pActivity 8.68; cellular pActivity 5.93) -> PD145624
BCL2L1 (biochemical pActivity 6.52; cellular pActivity 6.82); BCL2 (biochemical pActivity 8.7; cellular pActivity 6.68) -> PD145290
BCL2L1 (biochemical pActivity 6.54); BCL2 (biochemical pActivity 6.48); MCL1 (biochemical pActivity 7.05) -> PD129218
BCL2L1 (biochemical pActivity 6.94) -> PD129812
BCL2L1 (biochemical pActivity 7.07) -> PD147571
BCL2L1 (biochemical pActivity 7.07; cellular pActivity 7.33); BCL2 (cellular pActivity 6.89); BCL2L2 (cellular pActivity 7.31) -> PD146092
BCL2L1 (biochemical pActivity 7.08; cellular pActivity 6.8); BCL2 (cellular pActivity 6.75) -> PD146629
BCL2L1 (biochemical pActivity 7.09; cellular pActivity 6.1); BCL2 (biochemical pActivity 9.0; cellular pActivity 6.09) -> PD145310
BCL2L1 (biochemical pActivity 7.19); BCL2 (biochemical pActivity 5.04); BCL2L2 (biochemical pActivity 5.11) -> Bcl-xL antagonist 2
BCL2L1 (biochemical pActivity 7.1; cellular pActivity 6.41); BCL2 (biochemical pActivity 8.49; cellular pActivity 6.02) -> PD147390
BCL2L1 (biochemical pActivity 7.2); BCL2 (biochemical pActivity 7.05) -> A_1107969
BCL2L1 (biochemical pActivity 7.21); BCL2 (biochemical pActivity 7.67) -> PD147603
BCL2L1 (biochemical pActivity 7.21; cellular pActivity 6.47); BCL2 (cellular pActivity 6.92) -> PD147036
BCL2L1 (biochemical pActivity 7.22; cellular pActivity 5.72); BCL2 (biochemical pActivity 7.17; cellular pActivity 5.28) -> PD145795
BCL2L1 (biochemical pActivity 7.26); BAD (biochemical pActivity 7.26) -> ASARETOCLAX
BCL2L1 (biochemical pActivity 7.3; cellular pActivity 6.26); BCL2 (biochemical pActivity 7.34; cellular pActivity 5.86) -> PD145753
BCL2L1 (biochemical pActivity 7.52; cellular pActivity 5.96); BCL2 (biochemical pActivity 7.4; cellular pActivity 5.77) -> PD147716
BCL2L1 (biochemical pActivity 7.62); BCL2 (biochemical pActivity 7.94) -> PD147671
BCL2L1 (biochemical pActivity 7.67); BCL2 (biochemical pActivity 7.96); MCL1 (biochemical pActivity 7.6) -> QEDIIRNIARHLAQVGDSMDR
BCL2L1 (biochemical pActivity 7.67; cellular pActivity 6.52); BCL2 (biochemical pActivity 8.7; cellular pActivity 6.6) -> PD145963
BCL2L1 (biochemical pActivity 7.69) -> PD084736
BCL2L1 (biochemical pActivity 7.78; cellular pActivity 6.17); BCL2 (biochemical pActivity 8.09; cellular pActivity 6.03) -> PD146171
BCL2L1 (biochemical pActivity 7.8); BCL2 (biochemical pActivity 7.09) -> PD147818
BCL2L1 (biochemical pActivity 7.82) -> PD134259
BCL2L1 (biochemical pActivity 7.82; cellular pActivity 6.18); BCL2 (biochemical pActivity 8.46; cellular pActivity 6.47) -> PD146246
